FGF17 (Homo sapiens): relations recorded in curated interaction databases

FGF17 interacts with ANKHD1 (BioGRID) [PMID 33961781]; ANKRD17 (BioGRID) [PMID 33961781]; DDX24 (BioGRID) [PMID 33961781]; DDX31 (BioGRID) [PMID 33961781]; DKC1 (BioGRID) [PMID 33961781]; FGFR1 (BioGRID/HPRD) [PMID 10751172, 18199118]; FGFR2 (BioGRID/HPRD) [PMID 10751172, 18199118]; FGFR3 (HPRD) [PMID 10751172]; FGFR4 (HPRD) [PMID 10751172]; H1-2 (IntAct/BioGRID) [PMID 30021884]; KBTBD7 (BioGRID) [PMID 33961781]; LARP1B (BioGRID) [PMID 33961781]; LRP2 (BioGRID) [PMID 33961781]; MRPS14 (BioGRID) [PMID 33961781]; MRPS18C (BioGRID) [PMID 33961781]; MRPS7 (BioGRID) [PMID 33961781]; MRPS9 (BioGRID) [PMID 33961781]; NOL12 (BioGRID) [PMID 33961781]; NTN1 (BioGRID) [PMID 33961781]; PTX3 (BioGRID) [PMID 25912421]; RBM28 (BioGRID) [PMID 33961781]; RIGI (BioGRID) [PMID 32513696]; RPL17 (BioGRID) [PMID 33961781]; RPL26L1 (BioGRID) [PMID 33961781]; RPL36AL (BioGRID) [PMID 33961781].
FGF17 interacts with RPS13 (BioGRID) [PMID 33961781]; RPS15 (BioGRID) [PMID 33961781]; RPS16 (BioGRID) [PMID 33961781]; RPS28 (BioGRID) [PMID 33961781]; RPS3 (BioGRID) [PMID 33961781]; RPS5 (BioGRID) [PMID 33961781]; TMED1 (BioGRID) [PMID 33961781]; TOE1 (BioGRID) [PMID 33961781]; U2SURP (BioGRID) [PMID 33961781]; UBQLN2 (IntAct/BioGRID) [PMID 32296183]; YBX2 (BioGRID) [PMID 33961781]; ZBTB24 (BioGRID) [PMID 33961781]; ZC3H8 (BioGRID) [PMID 33961781]; ZFP62 (BioGRID) [PMID 33961781]; ZNF629 (BioGRID) [PMID 33961781]; ZNF770 (BioGRID) [PMID 33961781].